GO term: positive regulation of interleukin-5 production
Species: Macaca mulatta
Database: Gene Ontology annotations
Description: Any process that activates or increases the frequency, rate, or extent of interleukin-5 production.
Identifier: GO:0032754
Synonyms: positive regulation of IL-5 production; up regulation of interleukin-5 production; up-regulation of interleukin-5 production; upregulation of interleukin-5 production
Parent terms: is a positive regulation of cytokine production; is a regulation of interleukin-5 production
Regulates: positively regulates interleukin-5 production
Aspect: biological process
Evidence codes: IEA electronic annotation

Genes annotated directly: involved in, IEA (8):
GATA3 IL1RAP IL33 IL33R IL9 PDE4D PRKCZ RARA
